Organism: Homo sapiens
Source: Harmonizome dataset GO Biological Process Annotations 2025
Set type: biological process
Association: gene-biological process associations from curated gene annotations
Measurement: association by literature curation

Genes (7):
- CHD7 (chromodomain helicase DNA binding protein 7)
- GHRHR (growth hormone releasing hormone receptor)
- GHRH (growth hormone releasing hormone)
- GHRL (ghrelin and obestatin prepropeptide)
- SELENOT (selenoprotein T)
- ADCYAP1 (adenylate cyclase activating polypeptide 1)
- DRD2 (dopamine receptor D2)

Gene set: regulation of growth hormone secretion
Any process that modulates the frequency, rate or extent of the regulated release of growth hormone from a cell. (Gene Ontology, GO_0060123)
Link: http://amigo.geneontology.org/amigo/term/GO:0060123
